Organism: Homo sapiens
Source: GenCC gene-disease validity submissions

Genes (1):
- PLAT (plasminogen activator, tissue type): moderate (autosomal recessive, Genomics England PanelApp)

Shown not to apply (1):
- PLAT : disputed evidence (autosomal dominant, ClinGen) PMID:6541693 PMID:8133887

Disease: thrombophilia, familial, due to decreased release of tissue plasminogen activator
Identifier: MONDO:0012872
